# postsynaptic membrane organization (GO:0001941)

Organism: Caenorhabditis elegans
Source: WormEnrichr library GO Biological Process AutoRIF Predicted zscore
Set type: genes predicted for the term from their co-expression with genes already linked to it

Genes (200):
daf-37, K09E4.4, sul-2, F21D12.3, mca-3, snt-1, unc-58, sol-1, kin-1, F19C6.3, unc-104, ceh-18, K05F1.6, mfsd-6, egl-2, ckr-2, cal-4, seb-3, cfi-1, rpy-1, lge-1, T28D6.4, dop-2, mgl-3, unc-14,
gbb-1, ncx-4, unc-10, qui-1, prhg-1, ZK265.7, sbt-1, pde-4, lron-14, DH11.5, pde-1, feh-1, aat-5, gpcp-1, nep-11, dop-5, unc-13, gfrl-1, tag-180, kcc-2, cmk-1, ida-1, tbc-8, gpa-7, unc-36,
F32B5.7, ptl-1, kin-2, lim-9, arcp-1, pdfr-1, lec-3, rgs-6, T12A7.2, lin-2, lgc-39, gbb-2, VM106R.1, unc-2, dop-1, unc-9, tyra-3, dyc-1, nep-26, glr-1, T28D6.5, exp-2, marc-5, dgk-1, camt-1,
egl-21, tbc-16, tpa-1, cdka-1, dgk-5, slo-2, lfi-1, frm-8, nlg-1, Y54G2A.26, apt-9, F10E7.9, twk-2, ubc-17, pll-1, clh-2, fmil-1, ccb-1, unc-41, rab-3, snt-4, saeg-1, egl-10, olrn-1, jip-1,
unc-43, unc-18, dgk-3, dlk-1, kcnl-1, flp-1, sad-1, abts-3, cest-19, hda-4, npr-2, trk-1, unc-53, dmsr-1, C03H5.6, jnk-1, gar-1, unc-80, glb-25, eat-4, ZC581.9, nrx-1, nhr-1, sipa-1, syd-1,
hif-1, mec-1, frpr-9, aex-3, nep-21, tax-6, rimb-1, glr-5, unc-103, lev-10, unc-17, inx-1, nep-2, nlp-14, atln-2, kin-29, nrsn-1, unc-79, rbf-1, plc-1, nca-2, H10E21.5, unc-77, lgc-56, zfh-2,
daf-5, amt-3, bug-1, glc-3, unc-49, cpna-5, frm-3, lin-14, cha-1, ncs-2, shl-1, H11E01.3, mgl-2, jph-1, rhgf-1, grk-2, twk-17, gar-2, cah-6, ilcr-1, H01G02.3, F54G2.1, tom-1, mpz-1, egl-19,
unc-1, srsy-2, C26D10.6, kvs-3, acy-2, tmc-1, unc-16, gnrr-4, pitp-1, trp-2, slo-1, npr-7, W05H12.1, egl-8, dmsr-8, nssp-70, dyn-1, unc-7, cab-1, klp-4, unc-25, F28E10.1, pghm-1, clip-1, madd-4
